# regulation of nucleotide-excision repair

Organism: Homo sapiens
Source: Gene Ontology annotations
Aspect: biological process
Evidence codes: IDA direct assay; IEA electronic annotation; NAS non-traceable author statement

Any process that modulates the frequency, rate or extent of nucleotide-excision repair.

Genes annotated directly (29):
- BRD7 (bromodomain containing 7): involved in, NAS PMID:12215535
- SMARCC2 (SWI/SNF related BAF chromatin remodeling complex subunit C2): involved in, NAS PMID:12215535
- SMARCD3 (SWI/SNF related BAF chromatin remodeling complex subunit D3): involved in, NAS PMID:12215535
- RAD52 (RAD52 DNA repair protein): acts upstream of or within, IDA PMID:19506022
- DPF3 (double PHD fingers 3): involved in, NAS PMID:12215535
- HMGB1 (high mobility group box 1): involved in, IEA
- ARID1A (AT-rich interaction domain 1A): involved in, NAS PMID:12215535
- BCL7B (BAF chromatin remodeling complex subunit BCL7B): involved in, NAS PMID:12215535
- ACTB (actin beta): involved in, NAS PMID:12215535
- PBRM1 (polybromo 1): involved in, NAS PMID:12215535
- ACTL6A (actin like 6A): involved in, NAS PMID:12215535
- ARID2 (AT-rich interaction domain 2): involved in, NAS PMID:12215535
- BCL7A (BAF chromatin remodeling complex subunit BCL7A): involved in, NAS PMID:12215535
- DPF1 (double PHD fingers 1): involved in, NAS PMID:12215535
- SMARCC1 (SWI/SNF related BAF chromatin remodeling complex subunit C1): involved in, NAS PMID:12215535
- SMARCD1 (SWI/SNF related BAF chromatin remodeling complex subunit D1): involved in, NAS PMID:12215535
- PHF10 (PHD finger protein 10): involved in, NAS PMID:12215535
- SMARCA2 (SWI/SNF related BAF chromatin remodeling complex subunit ATPase 2): involved in, NAS PMID:12215535
- EP300 (EP300 lysine acetyltransferase): involved in, IDA PMID:24939902; IEA
- BCL7C (BAF chromatin remodeling complex subunit BCL7C): involved in, NAS PMID:12215535
- CREBBP (CREB binding lysine acetyltransferase): involved in, IDA PMID:24939902; IEA
- ACTL6B (actin like 6B): involved in, NAS PMID:12215535
- SMARCA4 (SWI/SNF related BAF chromatin remodeling complex subunit ATPase 4): involved in, NAS PMID:12215535
- SMARCE1 (SWI/SNF related BAF chromatin remodeling complex subunit E1): involved in, NAS PMID:12215535
- KAT7 (lysine acetyltransferase 7): involved in, IDA PMID:28719581
- ARID1B (AT-rich interaction domain 1B): involved in, NAS PMID:12215535
- DPF2 (double PHD fingers 2): involved in, NAS PMID:12215535
- SMARCD2 (SWI/SNF related BAF chromatin remodeling complex subunit D2): involved in, NAS PMID:12215535
- SMARCB1 (SWI/SNF related BAF chromatin remodeling complex subunit B1): involved in, NAS PMID:12215535

Complexes and other annotated entities (31):
- Brain-specific SWI/SNF ATP-dependent chromatin remodeling complex, ARID1B-SMARCA4 variant: involved in, NAS PMID:12215535
- Polybromo-associated SWI/SNF ATP-dependent chromatin remodeling complex, ACTL6A variant: involved in, NAS PMID:12215535
- Neuron-specific SWI/SNF ATP-dependent chromatin remodeling complex, ARID1B-SMARCA4 variant: involved in, NAS PMID:12215535
- SWI/SNF ATP-dependent chromatin remodeling complex, ACTL6A-ARID1A-SMARCA4 variant: involved in, NAS PMID:12215535
- SWI/SNF ATP-dependent chromatin remodeling complex, ACTL6A-ARID1B-SMARCA2 variant: involved in, NAS PMID:12215535
- Embryonic stem cell-specific SWI/SNF ATP-dependent chromatin remodeling complex: involved in, NAS PMID:12215535
- SWI/SNF ATP-dependent chromatin remodeling complex, ACTL6B-ARID1A-SMARCA2 variant: involved in, NAS PMID:12215535
- Neural progenitor-specific SWI/SNF ATP-dependent chromatin remodeling complex, ARID1B-SMARCA4 variant: involved in, NAS PMID:12215535
- Muscle cell-specific SWI/SNF ATP-dependent chromatin remodeling complex, ACTL6A-ARID1A-SMARCA4 variant: involved in, NAS PMID:12215535
- Muscle cell-specific SWI/SNF ATP-dependent chromatin remodeling complex, ACTL6A-ARID1B-SMARCA2 variant: involved in, NAS PMID:12215535
- SWI/SNF ATP-dependent chromatin remodeling complex, ACTL6B-ARID1B-SMARCA4 variant: involved in, NAS PMID:12215535
- Polybromo-associated SWI/SNF ATP-dependent chromatin remodeling complex, ACTL6B variant: involved in, NAS PMID:12215535
- SWI/SNF ATP-dependent chromatin remodeling complex, ACTL6B-ARID1A-SMARCA4 variant: involved in, NAS PMID:12215535
- Muscle cell-specific SWI/SNF ATP-dependent chromatin remodeling complex, ACTL6B-ARID1B-SMARCA2 variant: involved in, NAS PMID:12215535
- SWI/SNF ATP-dependent chromatin remodeling complex, ACTL6A-ARID1A-SMARCA2 variant: involved in, NAS PMID:12215535
- Brain-specific SWI/SNF ATP-dependent chromatin remodeling complex, ARID1A-SMARCA4 variant: involved in, NAS PMID:12215535
- Neuron-specific SWI/SNF ATP-dependent chromatin remodeling complex, ARID1A-SMARCA4 variant: involved in, NAS PMID:12215535
- SWI/SNF ATP-dependent chromatin remodeling complex, ACTL6B-ARID1B-SMARCA2 variant: involved in, NAS PMID:12215535
- Brain-specific SWI/SNF ATP-dependent chromatin remodeling complex, ARID1B-SMARCA2 variant: involved in, NAS PMID:12215535
- Neuron-specific SWI/SNF ATP-dependent chromatin remodeling complex, ARID1A-SMARCA2 variant: involved in, NAS PMID:12215535
- Brain-specific SWI/SNF ATP-dependent chromatin remodeling complex, ARID1A-SMARCA2 variant: involved in, NAS PMID:12215535
- Neural progenitor-specific SWI/SNF ATP-dependent chromatin remodeling complex, ARID1B-SMARCA2 variant: involved in, NAS PMID:12215535
- Muscle cell-specific SWI/SNF ATP-dependent chromatin remodeling complex, ACTL6B-ARID1B-SMARCA4 variant: involved in, NAS PMID:12215535
- Muscle cell-specific SWI/SNF ATP-dependent chromatin remodeling complex, ACTL6A-ARID1A-SMARCA2 variant: involved in, NAS PMID:12215535
- Muscle cell-specific SWI/SNF ATP-dependent chromatin remodeling complex, ACTL6B-ARID1A-SMARCA4 variant: involved in, NAS PMID:12215535
- Muscle cell-specific SWI/SNF ATP-dependent chromatin remodeling complex, ACTL6A-ARID1B-SMARCA4 variant: involved in, NAS PMID:12215535
- SWI/SNF ATP-dependent chromatin remodeling complex, ACTL6A-ARID1B-SMARCA4 variant: involved in, NAS PMID:12215535
- Neuron-specific SWI/SNF ATP-dependent chromatin remodeling complex, ARID1B-SMARCA2 variant: involved in, NAS PMID:12215535
- Muscle cell-specific SWI/SNF ATP-dependent chromatin remodeling complex, ACTL6B-ARID1A-SMARCA2 variant: involved in, NAS PMID:12215535
- Neural progenitor-specific SWI/SNF ATP-dependent chromatin remodeling complex, ARID1A-SMARCA2 variant: involved in, NAS PMID:12215535
- Neural progenitor-specific SWI/SNF ATP-dependent chromatin remodeling complex, ARID1A-SMARCA4 variant: involved in, NAS PMID:12215535

Further genes annotated to more specific terms (1):
ERCC8

Identifier: GO:2000819
Synonyms: regulation of NER; regulation of pyrimidine-dimer repair, DNA damage excision
Parent terms: is a regulation of DNA repair
Regulates: regulates nucleotide-excision repair
Child terms with annotated genes: regulation of transcription-coupled nucleotide-excision repair (1)
